Set: DYRK3
Organism: Homo sapiens
Source: Harmonizome dataset KEA Substrates of Kinases
Set type: kinase
Association: substrate-kinase associations from low-throughput or high-throughput phosphoproteomics data
Measurement: association by data aggregation
dual-specificity tyrosine-(Y)-phosphorylation regulated kinase 3. This gene product belongs to the DYRK family of dual-specificity protein kinases that catalyze autophosphorylation on serine/threonine and tyrosine residues. The members of this family share structural similarity, however, differ in their substrate specificity, suggesting their involvement in different cellular functions. The encoded protein has been shown to autophosphorylate on tyrosine residue and catalyze phosphorylation of histones H3 and H2B in vitro. Alternatively spliced transcript variants encoding different isoforms have been identified. [provided by RefSeq, Jul 2008] (NCBI Entrez Gene Database, 8444)
Link: http://www.ncbi.nlm.nih.gov/gene/8444

Genes (5):
- AKT1S1 (AKT1 substrate 1)
- CREB1 (cAMP responsive element binding protein 1)
- DYRK3 (dual specificity tyrosine phosphorylation regulated kinase 3)
- H3-3A (H3.3 histone A)
- SIRT1 (sirtuin 1)
